Organism: Caenorhabditis elegans
Source: WormBase anatomy annotations

Genes expressed here (1):
- ceh-2 (Homeobox protein ceh-2): WBPaper00005973

Structure: pm2VL
Pharyngeal muscle cell (nucleus)
Identifier: WBbt:0004328
Parent terms: is a pm2 precursor
